gastric dilatation
Homo sapiens, Rat Genome Database disease ontology annotations

Abnormal distention of the STOMACH due to accumulation of gastric contents that may reach 10 to 15 liters. Gastric dilatation may be the result of GASTRIC OUTLET OBSTRUCTION; ILEUS; GASTROPARESIS; or denervation.

Identifier: DOID:3229
Synonyms: Gastric Dilation; Stomach Dilatation; Stomach Dilation
Parent terms: is a stomach disease
Evidence codes: ISO sequence orthology

Genes annotated directly (3):
- IL1B (interleukin 1 beta): ISO PMID:30249047
- IL6 (interleukin 6): ISO PMID:30249047
- IL10 (interleukin 10): ISO PMID:30249047
